Organism: Aspergillus nidulans FGSC A4
Source: Gene Ontology annotations
Aspect: molecular function
Evidence codes: IEA electronic annotation

Genes annotated directly (1):
- ANIA_05000 (hypothetical protein): enables, IEA

GO term: very-long-chain (3R)-3-hydroxyacyl-CoA dehydratase activity
Catalysis of the reaction: a very-long-chain (3R)-3-hydroxyacyl-CoA = H2O + a very-long-chain (2E)-enoyl-CoA. This reaction is the third (dehydration) step of the four-step fatty acid elongation cycle in the endoplasmic reticulum that extends fatty acids of C-16 or longer with an additional 2-C unit.
Identifier: GO:0102158
Synonyms: very-long-chain 3-hydroxyacyl-CoA dehydratase activity
Parent terms: is a (2E)-enoyl-CoA hydratase activity
